positive regulation of isotype switching to IgA isotypes
Mus musculus, Gene Ontology annotations

Any process that activates or increases the frequency, rate or extent of isotype switching to IgA isotypes.

Identifier: GO:0048298
Synonyms: positive regulation of class switch recombination to IgA isotypes; positive regulation of class switching to IgA isotypes; positive regulation of isotype switch recombination to IgA isotypes; up regulation of isotype switching to IgA isotypes; up-regulation of isotype switching to IgA isotypes; upregulation of isotype switching to IgA isotypes
Parent terms: is a positive regulation of isotype switching; is a regulation of isotype switching to IgA isotypes
Regulates: positively regulates isotype switching to IgA isotypes
Aspect: biological process
Evidence codes: IBA biological aspect of ancestor; IEA electronic annotation; IGI genetic interaction; IMP mutant phenotype; ISO sequence orthology; ISS sequence or structural similarity

Genes annotated directly (6):
- Mlh1 (mutL homolog 1): involved in, IMP (occurs in spleen; occurs in B cell) PMID:10430621
- Msh2 (mutS homolog 2): involved in, IMP (occurs in spleen; occurs in B cell) PMID:10430621
- Tgfb1 (transforming growth factor, beta 1): acts upstream of or within, ISO PMID:14988498 | involved in, ISS
- Nsd2 (nuclear receptor binding SET domain protein 2): acts upstream of or within, IMP PMID:23241889
- Pms2 (PMS1 homolog2, mismatch repair system component): involved in, IGI with Mlh1 (occurs in spleen; occurs in B cell) PMID:10430621; IMP (occurs in spleen; occurs in B cell) PMID:10430621
- Tnfsf13 (tumor necrosis factor (ligand) superfamily, member 13): acts upstream of or within, IMP PMID:14988498; ISO PMID:14988498 | involved in, IBA; IEA
